# PD178821

Organism: Homo sapiens
Source: Probes & Drugs

Targets (5):
- MAOA (monoamine oxidase A): biochemical pActivity 4.85
- MAOB (monoamine oxidase B): biochemical pActivity 4.85
- SLC6A2 (solute carrier family 6 member 2): biochemical pActivity 6.3
- SLC6A4 (solute carrier family 6 member 4): biochemical pActivity 5.44
- SLC6A3 (solute carrier family 6 member 3): biochemical pActivity 5.0
